NAPROXEN
Homo sapiens, DSigDB

Evidence: text mining of abstracts

Genes named with it (15):
- CYGB (cytoglobin): PMID 20004093, 24144559, 24329499, 22138569, 20854995, 24575896
- DSC2 (desmocollin 2): PMID 24183439, 22293573, 23595880, 24050988, 21596136, 20499138
- COX8C (cytochrome c oxidase subunit 8C): PMID 25007521, 20725517, 20178131, 22344408, 20399943, 21391980
- PHETA1 (PH domain containing endocytic trafficking adaptor 1): PMID 24092454, 20846857, 22383051, 24338160, 23525833, 21256747
- ATP4A (ATPase H+/K+ transporting subunit alpha): PMID 20833736, 23032496, 23386069, 25061329, 23431027, 21329403
- ALOX5 (arachidonate 5-lipoxygenase): PMID 21426218, 20972845, 20845002, 20845002, 20144213, 20144213
- PTGS1 (prostaglandin-endoperoxide synthase 1): PMID 21360514, 20429831, 22078153, 21565533, 22882748, 21612106
- CTNNBL1 (catenin beta like 1): PMID 23225152, 21628602, 22293573, 24533914, 20031398, 24368727
- SLC7A1 (solute carrier family 7 member 1): PMID 20101269, 21942741, 21733337, 23718778, 20606837
- BBS9 (Bardet-Biedl syndrome 9): PMID 21324753, 23794721, 22818944, 23264943, 23781450, 21550862
- MPO (myeloperoxidase): PMID 23342384, 20972884, 24237604, 24237604, 22344408, 24948287
- CDT1 (chromatin licensing and DNA replication factor 1): PMID 20427691, 20427691, 23382458, 19820208, 19820208
- INS (insulin): PMID 21796246, 24216300, 23784744, 23718778, 21345290
- TRAPPC9 (trafficking protein particle complex subunit 9): PMID 20171762, 22407924, 23109569, 21977668, 23500020, 21252435
- CASP3 (caspase 3): PMID 21882816, 22705147, 23368763, 24345643, 20674154, 24327721
